MP_ABNORMAL_HEMATOPOIETIC_STEM_CELL_PROLIFERATION
Mus musculus, MSigDB 2026.2.Mm, Mammalian Phenotype Ontology

anomaly in the ability of a hematopoietic stem cell population to undergo expansion by cell division

Exact source: MP:0011901

Members (16):
- Matn4 (matrilin 4)
- Rps12 (ribosomal protein S12)
- Rpl27a (ribosomal protein L27A)
- Dkc1 (dyskeratosis congenita 1, dyskerin)
- Trp53 (transformation related protein 53)
- Phf19 (PHD finger protein 19)
- Mcm3 (minichromosome maintenance complex component 3)
- Tifab (TRAF-interacting protein with forkhead-associated domain, family member B)
- Ang (angiogenin, ribonuclease, RNase A family, 5)
- Bloc1s2 (biogenesis of lysosomal organelles complex-1, subunit 2)
- Babam1 (BRISC and BRCA1 A complex member 1)
- Spi1 (Spi-1 proto-oncogene)
- Cdk19 (cyclin dependent kinase 19)
- Ociad1 (OCIA domain containing 1)
- Gt(ROSA)26Sor (gene trap ROSA 26, Philippe Soriano)
- Per2 (period circadian clock 2)
